Organism: Caenorhabditis elegans
Source: Gene Ontology annotations
Aspect: cellular component
Evidence codes: IBA biological aspect of ancestor; IDA direct assay; IEA electronic annotation; IPI physical interaction

Genes annotated directly (5):
- alg-1 (Protein argonaute-1): part of, IPI with alg-2, let-7 PMID:15024405; IBA; IEA
- alg-2 (Protein argonaute-1): part of, IPI with alg-1, let-7 PMID:15024405; IBA; IEA
- rde-1 (Piwi domain-containing protein): part of, IDA PMID:17110334; IBA
- tsn-1 (Staphylococcal nuclease domain-containing protein 1): part of, IPI with let-7 PMID:14508492; IPI with vig-1 PMID:14508492
- vig-1 (Hyaluronan/mRNA-binding protein domain-containing protein): part of, IPI with let-7 PMID:14508492; IPI with tsn-1 PMID:14508492

Genes annotated directly: part of, IBA (16):
- alg-3 (Argonaute (plant)-Like Gene)
- alg-4 (Putative protein tag-76)
- alg-5 (Protein argonaute-2)
- csr-1 (Piwi domain-containing protein)
- ergo-1 (Piwi domain-containing protein;Piwi-like protein ergo-1)
- hrde-1 (Argonaute protein hrde-1)
- nrde-3 (Nuclear RNAi defective-3 protein)
- ppw-1 (Piwi domain-containing protein)
- ppw-2 (Piwi domain-containing protein)
- rde-4 (DRBM domain-containing protein)
- sago-1 (Piwi-like protein)
- sago-2 (Piwi domain-containing protein)
- wago-1 (Argonaute protein wago-1)
- wago-10 (PAZ domain-containing protein)
- wago-4 (Argonaute protein wago-4)
- wago-5 (Piwi-like protein)

Genes annotated directly: part of, IEA (13):
mir-60, mir-46, mir-62, mir-788, mir-86, mir-251, mir-77, T09B4.14, mir-53, mir-242, mir-255, mir-359, mir-79

GO term: RISC complex
A ribonucleoprotein complex that contains members of the Argonaute family of proteins, small interfering RNAs (siRNAs) or microRNAs (miRNAs), and miRNA or siRNA-complementary mRNAs, in addition to a number of accessory factors. The RISC complex is involved in posttranscriptional repression of gene expression through downregulation of translation or induction of mRNA degradation.
Identifier: GO:0016442
Synonyms: RNA-induced silencing complex
Parent terms: is a RNAi effector complex
